peptide antigen transport
Homo sapiens, Gene Ontology annotations

The directed movement of a peptide antigen into, out of or within a cell, or between cells, by means of some agent such as a transporter or pore. The peptide antigen is typically, but not always, processed from an endogenous or exogenous protein.

Identifier: GO:0046968
Parent terms: is a peptide transport; part of antigen processing and presentation of peptide antigen
Aspect: biological process
Evidence codes: IDA direct assay; IMP mutant phenotype; NAS non-traceable author statement

Genes annotated directly (3):
- CD209 (CD209 molecule): involved in, NAS PMID:11337487
- CLEC4M (C-type lectin domain family 4 member M): involved in, NAS PMID:11337487
- TAP2 (transporter 2, ATP binding cassette subfamily B member): involved in, IMP PMID:1538751; IDA PMID:8496691
